Organism: Schizosaccharomyces pombe
Source: PomBase single-locus phenotype annotations

Genes whose perturbation gives this phenotype (5):
- acp2 (F-actin-capping protein beta subunit acp2): acp2delta (deletion, microscopy) PMID:31495586
- rng9 (protein Rng9): rng9delta (deletion, microscopy) PMID:28410370
- fus1 (formin Fus1): fus1(Nt)-cdc12(2FH1)-fus1(FH2,R1054E)-fus1(Ct) (fusion_or_chimera, Not assayed or wild type, microscopy) PMID:35673994; fus1(Nt)-for3(FH1)-for3(FH2)-fus1(Ct) (fusion_or_chimera, Not assayed or wild type, microscopy) PMID:35673994; fus1(Nt)-cdc12(2FH1)-cdc12(FH2)-fus1(Ct) (fusion_or_chimera, Not assayed or wild type, microscopy) PMID:35673994; 4 more
- slm1 (cytoskeletal signaling protein): slm1delta (deletion, microscopy) PMID:28410370
- rng8 (protein Rng8): rng8delta (deletion, microscopy) PMID:28410370

Further genes annotated to more specific terms (6):
- gap1 (GTPase-activating protein Gap1)
- ras1 (GTPase Ras1)
- tea1 (cell end marker Tea1)
- tip1 (CLIP170 family protein Tip1)
- tea2 (kinesin family plus-end directed microtubule motor Tea2)
- acp1 (F-actin-capping protein alpha subunit)

Phenotype: abnormal actin fusion focus assembly
A cellular process phenotype in which actin fusion focus assembly is abnormal. An actin fusion focus normally forms during mating at the site where the two cells will fuse.
Identifier: FYPO:0006108
Synonyms: abnormal actin fusion focus formation
Parent terms: is a abnormal actin cytoskeleton organization
Child terms with annotated genes: abolished actin fusion focus assembly (1); premature actin fusion focus assembly (5); ectopic actin fusion focus assembly (2)
